GO term: heme B biosynthetic process
Species: Escherichia coli K-12
Database: Gene Ontology annotations
Description: The chemical reactions and pathways resulting in the formation of heme B, a Fe(II) porphyrin complex readily isolated from the hemoglobin of beef blood, but also found in other proteins including other hemoglobins, myoglobins, cytochromes P-450, catalases, peroxidases as well as b type cytochromes.
Identifier: GO:0006785
Synonyms: haem B biosynthesis; haem B biosynthetic process; heme B anabolism; heme B biosynthesis; heme B formation; heme B synthesis
Parent terms: is a heme biosynthetic process
Aspect: biological process
Evidence codes: IMP mutant phenotype

Genes annotated directly (2):
- hemG (protoporphyrinogen oxidase): acts upstream of or within, IMP PMID:390093
- hemE (uroporphyrinogen decarboxylase): acts upstream of or within, IMP PMID:1104578
